# TMEM59

Organism: Homo sapiens
Source: miEAA, miRTarBase mature

microRNAs (84):
hsa-miR-4698, hsa-miR-93-3p, hsa-miR-4732-3p, hsa-miR-4281, hsa-miR-591, hsa-miR-7151-3p, hsa-miR-383-5p, hsa-miR-6808-5p, hsa-miR-550a-3-5p, hsa-miR-550a-5p, hsa-miR-224-3p, hsa-miR-3929, hsa-miR-6746-5p, hsa-miR-3622b-3p, hsa-miR-4711-5p, hsa-miR-6884-5p, hsa-miR-490-3p, hsa-miR-6807-5p, hsa-miR-8063, hsa-miR-133a-3p, hsa-miR-142-3p, hsa-miR-19b-1-5p, hsa-miR-4786-5p, hsa-miR-557, hsa-miR-4299,
hsa-miR-4438, hsa-miR-507, hsa-miR-6847-5p, hsa-miR-7160-5p, hsa-miR-19b-2-5p, hsa-miR-3926, hsa-miR-3680-3p, hsa-miR-616-3p, hsa-miR-8077, hsa-miR-6504-5p, hsa-miR-6884-3p, hsa-miR-1827, hsa-miR-4433a-3p, hsa-miR-4768-3p, hsa-miR-550b-2-5p, hsa-miR-6073, hsa-miR-4252, hsa-miR-1260b, hsa-miR-1200, hsa-miR-6889-3p, hsa-miR-548m, hsa-miR-3622a-3p, hsa-miR-30a-5p, hsa-miR-544b, hsa-miR-665,
hsa-miR-125a-5p, hsa-miR-3116, hsa-miR-4328, hsa-miR-661, hsa-miR-3064-5p, hsa-miR-125b-5p, hsa-miR-584-3p, hsa-miR-7112-3p, hsa-miR-7162-3p, hsa-miR-4722-5p, hsa-miR-670-5p, hsa-miR-5189-3p, hsa-miR-4663, hsa-miR-4478, hsa-miR-940, hsa-miR-4257, hsa-miR-548s, hsa-miR-450b-5p, hsa-miR-6134, hsa-miR-19a-5p, hsa-miR-345-3p, hsa-miR-1271-3p, hsa-miR-6893-5p, hsa-miR-3974, hsa-miR-6771-5p,
hsa-miR-3140-5p, hsa-miR-149-5p, hsa-miR-485-5p, hsa-miR-4649-3p, hsa-miR-4319, hsa-miR-378a-5p, hsa-miR-7852-3p, hsa-miR-6761-5p, hsa-miR-522-3p
